# gland development

Organism: Homo sapiens
Source: Harmonizome dataset GO Biological Process Annotations 2025
Set type: biological process
Association: gene-biological process associations from curated gene annotations
Measurement: association by literature curation

The process whose specific outcome is the progression of a gland over time, from its formation to the mature structure. A gland is an organ specialised for secretion. (Gene Ontology, GO_0048732)

Genes (76):
SOX2, HAND2, PRKCSH, PRL, PHF2, SRP54, WT1, WNT10A, TGFBR1, FGFR2, SOD1, WNT4, UGT1A10, MDK, NKX2-5, PROX1, UGT1A7, CEBPG, NR5A2, PAX8, SOX9, UGT1A9, HOXD3, FADD, NKX2-1,
STRA6, CDK5RAP3, CRIPTO3, NKX3-1, CITED2, TGFBR3, ARID5B, GFER, SLTM, ARHGAP35, GCM2, UGT1A8, FGF10, TGFB3, TBX3, SIX1, RIPK3, GLI2, NR0B1, XBP1, MSN, DKK3, SOX3, CEBPA, COBL,
SHH, LSR, TG, HESX1, PRKD2, NOTCH4, WNT11, EZR, LOC102724023, ALOX15B, TCF21, SIX3, CAV1, ZBTB1, NHERF1, SALL1, IGSF3, TBX1, PCSK9, EPHB3, NF1, FOXE1, NKX2-8, NRG1, PTF1A,
FOXI3

Link: http://amigo.geneontology.org/amigo/term/GO:0048732
